# mRNA splicing, via spliceosome

Organism: Macaca mulatta
Source: Gene Ontology annotations
Aspect: biological process
Evidence codes: IBA biological aspect of ancestor; IEA electronic annotation

The joining together of exons from one or more primary transcripts of messenger RNA (mRNA) and the excision of intron sequences, via a spliceosomal mechanism, so that mRNA consisting only of the joined exons is produced.

Genes annotated directly: involved in, IBA; IEA (36):
A0A1D5R225, BUD13, BUD31, CDC40, CWC25, DDX23, DHX8, EFTUD2, EIF4A3, F7HQG4, GCFC2, HNRNPA2B1, IK, LOC719351, LSM2, LSM3, MFAP1, PPIL1, PRPF38B, RBMX2, RNF113A, SF3B2, SF3B3, SF3B4, SNIP1,
SNRNP70, SNRPB, SNRPB2, SNRPG, TRA2A, TRA2B, TXNL4A, U2AF1, U2AF1L4, WDR83, ZRSR2

Genes annotated directly: involved in, IEA; IBA (24):
- CASC3 (CASC3 exon junction complex subunit)
- CDC5L (cell division cycle 5 like)
- CRNKL1 (crooked neck pre-mRNA splicing factor 1)
- CWF19L2 (CWF19 like cell cycle control factor 2)
- DDX39B (DExD-box helicase 39B)
- DDX41 (DEAD-box helicase 41)
- DDX46 (DEAD-box helicase 46)
- DHX38 (DEAH-box helicase 38)
- GPKOW (G-patch domain and KOW motifs)
- LSM5 (LSM5 homolog, U6 small nuclear RNA and mRNA degradation associated)
- LSM6 (LSM6 homolog, U6 small nuclear RNA and mRNA degradation associated)
- LSM8 (LSM8 homolog, U6 small nuclear RNA associated)
- PHF5A (PHD finger protein 5A)
- PLRG1 (pleiotropic regulator 1)
- PRPF3 (pre-mRNA processing factor 3)
- PRPF38A (pre-mRNA processing factor 38A)
- SART3 (spliceosome associated factor 3, U4/U6 recycling protein)
- SNRPA1 (small nuclear ribonucleoprotein polypeptide A')
- SNU13 (small nuclear ribonucleoprotein 13)
- SRP19 (signal recognition particle 19)
- TXNL4B (thioredoxin like 4B)
- XAB2 (XPA binding protein 2)
- ZCRB1 (zinc finger CCHC-type and RNA binding motif containing 1)
- ZMAT2 (zinc finger matrin-type 2)

Genes annotated directly: involved in, IEA (65):
SRSF10, FRA10AC1, SNRNP200, YJU2, MAGOHB, PRPF31, SNW1, BCAS2, AMDHD1, PAXBP1, MRI1, ESS2, PRPF4, CWC15, USP39, METTL3, CWC22, WBP4, SNRPC, SF3B1, METTL14, HTATSF1, SYNCRIP, ISY1, USP49,
STRAP, SNRPD1, RBM8A, YJU2B, SF3A1, A0A5F7ZQY8, SF3B5, PRPF6, LOC713490, SRRM2, SYF2, CELF4, SMU1, SF3A3, SLU7, NHP2, LSM4, SF1, SF3B6, PRPF8, SNRPD2, SNRPE, SNRNP25, SNRPF, DHX16,
SF3A2, U2AF2, DDX39A, RSRC1, LSM7, RBM17, PRPF19, CACTIN, AQR, TFIP11, PPIE, SART1, CENATAC, HNRNPR, ZNF830

Genes annotated directly: involved in, IBA (46):
- RBM44 (RNA binding motif protein 44)
- A0A1D5QBC4
- A0A5F8ASU6
- A0A1D5QUX7
- DHX40 (DEAH-box helicase 40)
- A0A5F8ALZ7
- RBMXL1 (RBMX like 1)
- LOC106995447 (RNA-binding motif protein, Y chromosome, family 1 member F/J)
- LOC106995413 (RNA-binding motif protein, Y chromosome, family 1 member A1-like)
- RBMX (RNA binding motif protein X-linked)
- SNRPA (small nuclear ribonucleoprotein polypeptide A)
- RNPS1 (RNA binding protein with serine rich domain 1)
- NOVA1 (NOVA alternative splicing regulator 1)
- HNRNPA3 (heterogeneous nuclear ribonucleoprotein A3)
- RNF113B (ring finger protein 113B)
- SNRPN (small nuclear ribonucleoprotein polypeptide N)
- NOVA2 (NOVA alternative splicing regulator 2)
- YTHDC1 (YTH N6-methyladenosine RNA binding protein C1)
- RBM48 (RNA binding motif protein 48)
- RBM6 (RNA binding motif protein 6)
- LOC708923 (heterogeneous nuclear ribonucleoprotein A1-like)
- A0A5F7ZYR7
- F6XM83
- SNRNP35 (small nuclear ribonucleoprotein U11/U12 subunit 35)
- CTNNBL1 (catenin beta like 1)
- F7HT04
- METTL16 (methyltransferase 16, RNA N6-adenosine)
- RBM41 (RNA binding motif protein 41)
- PRPF40B (pre-mRNA processing factor 40 homolog B)
- NUCLEOLIN (nucleolin multifunctional protein)
- UBL5 (ubiquitin like 5)
- A0A5F8ACL2
- RBM10 (RNA binding motif protein 10)
- RBMXL2 (RBMX like 2)
- PRPF40A (pre-mRNA processing factor 40 homolog A)
- CWF19L1 (CWF19 like cell cycle control factor 1)
- F7HC96
- NCBP2 (nuclear cap binding protein subunit 2)
- LOC106995411 (RNA-binding motif protein, Y chromosome, family 1 member B-like)
- RBM5 (RNA binding motif protein 5)
- HNRNPA1 (heterogeneous nuclear ribonucleoprotein A1)
- A0A5F8ABQ2
- DBR1 (debranching RNA lariats 1)
- NCBP2L (nuclear cap binding protein subunit 2 like)
- RNPC3 (RNA binding region (RNP1, RRM) containing 3)
- HNRNPA1L2 (heterogeneous nuclear ribonucleoprotein A1 like 2)

Further genes annotated to more specific terms (68):
SFPQ, PRP4K, DDX17, ILF3, CELF6, KHDC4, PSIP1, SRSF6, SRSF12, RBM22, SRPK1, GEMIN4, ZC3H14, SMN1, DDX42, SRSF1, CDK13, CELF1, DHX9, LOC711104, SCNM1, LUC7L3, SRSF9, A0A5F7ZF74, LUC7L,
SFSWAP, GEMIN7, LUC7L2, SDE2, SNRPD3, CELF3, CLNS1A, RBM20, GEMIN2, NCBP1, GEMIN5, CLASRP, QKI, CD2BP2, BCLAF3, AAR2, PRMT7, GEMIN6, CELF5, HNRNPM, DCPS, PQBP1, NOL3, USP4, HNRNPUL2,
SRPK2, TSSC4, SRPK3, LOC708538, A0A1D5Q1A7, DDX20, PRMT5, HNRNPUL1, RSRP1, SCAF11, SETX, DNAJC17, PUF60, CELF2, GEMIN8, HNRNPU, PRPF39, DDX5

Identifier: GO:0000398
Synonyms: nuclear mRNA splicing, via spliceosome
Parent terms: is a RNA splicing, via transesterification reactions with bulged adenosine as nucleophile; is a mRNA processing
Child terms with annotated genes: spliceosomal complex assembly (49); alternative mRNA splicing, via spliceosome (20); spliceosomal snRNP assembly (30); spliceosomal complex disassembly (3); spliceosomal conformational changes to generate catalytic conformation (4); mRNA cis splicing, via spliceosome (28); spliceosome-depend formation of circular RNA (4)
